# DYRK2 (dual specificity tyrosine phosphorylation regulated kinase 2)

Organism: Homo sapiens
Source: KEA3, GTEx.coexp library
Content: genes co-expressed with the kinase across GTEx samples

Co-expressed genes (300):
AAMDC, ABCB7, ACOT11, ACOT9, ACTC1, ACTN2, ADAMTS7, ADPRHL1, AFG3L2, ALPK2, ANAPC16, ANKRD40CL, ANO5, ANXA11, AOC1, APOBEC2, ARAF, ARMH3, ASB10, ASB11, ASB15, ASB2, ATOH1, ATP2A2, ATP5F1B,
ATP5F1C, ATP5MC3, ATP5PB, ATP5PF, ATP5PO, ATP8B1, BCL2L15, BZW2, C10orf71, CAMK2D, CAPZA2, CASP6, CASP7, CASQ2, CAST, CAV3, CAVIN4, CCDC141, CDC42EP5, CDH17, CDKN2B-AS1, CDX1, CDX2, CFL2, CHCHD3,
CKMT2, CLIC5, CMC1, CNBP, CNNM4, COG5, COQ9, COX10, COX5A, COX6A2, COX7A1, COX7B, CS, CSRP3, CUL4A, CYC1, DAPK3, DENND1B, DHRS7C, DLD, DLST, DMAC2, DSG2, DTWD2, DUSP3,
E2F8, ECH1, EFL1, EHBP1L1, EIF3K, ENAM, EPS8L3, ERAP1, ESRRA, ETFA, FABP3, FAM120A, FBXO40, FHL1, FILIP1, FITM1, FLII, FSD2, FYCO1, GPA33, GPD1L, GPR35, GTPBP8, GUCD1, GUCY2C,
GYS1, HACD1, HADH, HADHA, HCCS, HEPH, HHLA2, HRC, HSPB2, HSPB3, HSPB7, IDH3B, IMMT, ISX, ITGB1BP2, JPH2, KBTBD12, KBTBD13, KIF13A, KLHL24, KLHL31, KPNA4, KRABD2, KRT20, LAPTM4B,
LDB3, LGALS4, LINC01091, LINC01479, LINC01954, LINC02441, LMOD2, LMOD3, LRRC14B, LRRC19, LRRC39, LRRC66, LRRFIP1, LRRFIP2, MAF1, MAP3K20, MAPKAPK2, MAVS, MB, MBNL1, MCU, MDH2, ME2, MEF2A, MFN2,
MIMS1, MIR133A1HG, MISP, MITF, MLX, MLYCD, MRPL11, MRPS9, MTCP1, MTMR11, MUC13, MUC2, MYL12A, MYL4, MYLK3, MYO7B, MYOM1, MYOM2, MYOM3, MYOZ2, MYPN, NDUFA12, NDUFA6, NDUFA9, NDUFAB1,
NDUFB10, NDUFS1, NDUFS4, NEXN, NFATC1, NFE2L1, NHEJ1, NHERF4, NHLRC2, NKIRAS2, NMNAT1, NMRK2, NNT, NPY6RP, NRAP, NUBPL, OGDH, OXA1L, PACSIN3, PAM, PDE3A, PDE4DIP, PDHA1, PDLIM1, PDLIM3,
PDLIM5, PEBP4, PHGR1, PIGT, PLGRKT, PLN, PLPP7, PLS1, POPDC1, POPDC2, PPARGC1B, PPIC, PPP1R12B, PPP1R14D, PPP1R3A, PPP1R3B, PPP2R3A, PRELID2, PREP, PRKAA2, PRKAB2, PROB1, PRR15, PTGES3L, PTP4A3,
PXDNL, QRSL1, RBM24, RBPMS2, RDH14, RILPL1, RPS6KA3, SDHA, SDHB, SDHD, SGCA, SGCD, SGCG, SLC25A12, SLC25A24, SLC25A3, SLC25A4, SLN, SMIM30, SMPX, SMYD1, SPAG7, SPPL2A, SRL, SRPK3,
SSPN, STBD1, STYXL2, SUCLG1, SUCLG2, SYNJ2BP, SYNPO2L, TACC2, TBX20, TBX5, TCAP, TECRL, TEP1, TMEM131, TMEM143, TMEM182, TMOD1, TNNC1, TPM1, TRAF6, TRAK1, TRDN, TRIM55, TRMT2B, TRPM4,
TSPAN8, TUBAL3, TXLNB, UBE2A, UBE2G1, UBXN2A, UGT1A10, UNC45B, UQCRC1, UQCRC2, UQCRFS1, URAD, USP28, VDAC2, VDAC3, VIL1, VPS13A, ZCCHC10, ZDHHC7, ZNF106, ZNF41, ZNF480, ZNF784, ZNF808, ZZEF1
